# GTF3A (general transcription factor IIIA)

Organism: Homo sapiens
Source: ChEA3 tissue library, muscle
Content: genes co-expressed with the factor in samples of this tissue

Co-expressed genes (300):
FUNDC2, PRADC1, LTAP1, DUSP13B, SDHB, COQ2, UQCRFS1, SNAPIN, LSMEM1, YIPF7, POPDC3, GNPAT, ISCA1, DDO, NIPSNAP2, ACYP2, FKBP3, NDUFS3, SUCLA2, MRPS18B, BTBD6, MB, XTBD1, MRPL15, CUTC,
PLAAT1, PHYH, C11orf71, AIMP2, MRPS24, FAM220A, VDAC3, PDHX, NDUFAB1, ST3GAL3, CHCHD3, MRPS16, MPC1, SUCLG1, COQ3, RPP25L, PRKRA, CHCHD4, NGRN, RWDD2B, CYC1, CDC37L1, ATPAF1, COA8, MRPL16,
ENO3, HJV, GRSF1, POLB, SETD3, LIN7B, MRPL58, HEBP2, NDUFB10, DHRS7C, UBE2D4, COQ10A, COPS4, DBNDD2, SHISA4, UBL4A, NIPSNAP3B, SDHD, SMCO1, SNRNP25, RTN4IP1, DUSP28, MRPS7, COQ6, ENSA,
SLC25A4, SLC25A11, CLYBL, ECHS1, MPC2, COQ9, RP11-178C3.1, SLN, FECH, ETFRF1, HSD17B8, SFXN4, GYG1, NDUFB7, UBAC1, TM6SF1, SAMM50, EPM2A, C19orf47, HADH, HCCS, HIBADH, KCNS3, CCDC43, TMEM38A,
AKTIP, FITM1, MYOZ3, ANKRD46, SGCG, MACROD1, HAX1, LRRC39, RPUSD4, NDUFAF1, TSPAN7, SRRD, ETFA, PRKAG1, RILP, ZNF511, TOMM40L, ACADM, GOT2, COX10, MTLN, IDH3B, STAU2, TMEM233, PKIA,
WI2-1896O14.1, LMO1, MYOZ1, EIF4E3, ASB12, GKAP1, PDCD2L, TMEM11, KCMF1, FAM47E-STBD1, ANK1, TMOD4, CNBP, PTGES3L, ACAT1, ESRRA, MECR, PGAM2, TACO1, UQCRC2, LYSMD2, POLR3GL, UBE2D1, IMPA2, NMNAT3,
SLC25A12, GTF3C6, COPS5, NUDT8, PCMT1, SPRYD7, CCDC28B, DNASE1L1, MLX, CKMT2, COXFA4, MYL1, ENDOG, STRADB, DEXI, CKM, DUSP26, SLC25A20, PEBP4, SMIM20, HSPB2, NT5C3A, PGP, MRPL14, ECI2,
C3orf18, MKKS, ANKRD23, ZC3HC1, DUSP3, ACADS, SMDT1, SIRT2, RAB4A, KLHL34, C15orf61, BAG1, UBE2QL1, CASQ1, S100A1, DNAJB6, FBP2, ECSIT, TIMM21, RWDD4, FBXO3, PLPP7, ZNF32, COQ5, ATP5MC1,
C22orf39, HIGD1B, COQ7, BTBD1, ST6GALNAC2, PGM1, APOBEC2, RPL3L, PAM16, COX7A1, NDUFA5, MRPL34, RP11-451G4.2, TMEM143, NDUFB11, GAMT, MRPL35, DUSP29, LRRC20, MRPS15, MAF1, PRKAB2, PMF1, CFL2, ILRUN,
CACNG6, MESP1, DLD, MTFR1L, TCAIM, STK25, NDUFB9, AGMAT, MRPL38, FAM78B, GPN3, UQCC1, TUBA8, FXYD1, ADSL, C19orf12, IDH2, AKAP7, TAPT1, EIF3K, AC007325.4, CYB5R1, LSM10, SIRT4, COX5A,
FNDC5, EIF2B3, MRS2, ANAPC16, PRSS56, NDUFS2, SCN1B, DMAC1, CLIC5, FBXL17, MTERF3, ATG4D, LDHD, PEX5, CUL2, GIMAP7, COX5B, KRT8P12, MARCHF2, FCER1A, HOXC9, NDUFB3, TCAP, COX6A2, MRPS35,
MSS51, PPM1J, BIN1, FOXO4, EIF3J, PEBP1, MRPL41, MAPK12, CACNB1, RNF128, MDH2, DNAJA3, HOXA10, EEF1A2, KAT2B, NDUFB5, FAM89B, EBAG9, DCAF11, COBL, OSBPL1A, MAP6D1, RCHY1, SMIM19, CACNA2D3
